Kinase: TAOK2 (TAO kinase 2)
Species: Homo sapiens
Database: KEA3, PhosphoSitePlus 2021 library
Content: substrates from PhosphoSitePlus

Substrates (2):
RND3, TAOK2
